Organism: Sus scrofa
Source: Gene Ontology annotations
Aspect: biological process
Evidence codes: IBA biological aspect of ancestor; IEA electronic annotation

Genes annotated directly (1):
- ADPRS (ADP-ribosylserine hydrolase): involved in, IBA; IEA

Further genes annotated to more specific terms (9):
APOA4, CCS, CYGB, MB, MT3, PRDX2, SOD1, SOD2, SOD3

GO term: cellular response to superoxide
Any process that results in a change in state or activity of a cell (in terms of movement, secretion, enzyme production, gene expression, etc.) as a result of a superoxide stimulus. Superoxide is the anion, oxygen-, formed by addition of one electron to dioxygen (O2) or any compound containing the superoxide anion.
Identifier: GO:0071451
Parent terms: is a response to superoxide; is a cellular response to oxygen radical
Child terms with annotated genes: removal of superoxide radicals (9)
